microRNA set: ferrous iron transmembrane transporter activity (GO:0015093)
Species: Homo sapiens
Database: miEAA, GO Annotations indirect mature

microRNAs (173):
hsa-miR-3191-3p, hsa-miR-452-5p, hsa-miR-641, hsa-miR-765, hsa-miR-4722-3p, hsa-miR-4306, hsa-miR-203b-3p, hsa-miR-4644, hsa-miR-3689b-3p, hsa-miR-766-5p, hsa-miR-2681-5p, hsa-miR-181a-5p, hsa-miR-552-3p, hsa-miR-4458, hsa-miR-665, hsa-miR-98-5p, hsa-miR-30d-3p, hsa-miR-185-5p, hsa-miR-619-5p, hsa-miR-508-5p, hsa-miR-7703, hsa-miR-6876-5p, hsa-miR-450a-1-3p, hsa-miR-3913-5p, hsa-let-7e-5p,
hsa-miR-20a-5p, hsa-miR-10b-5p, hsa-miR-513a-3p, hsa-miR-6788-5p, hsa-miR-4676-3p, hsa-miR-655-5p, hsa-miR-582-3p, hsa-miR-6849-3p, hsa-miR-150-5p, hsa-miR-6840-3p, hsa-miR-365a-5p, hsa-miR-484, hsa-miR-17-5p, hsa-miR-30b-3p, hsa-miR-4652-5p, hsa-miR-6771-3p, hsa-miR-6785-5p, hsa-miR-6778-3p, hsa-miR-5192, hsa-miR-661, hsa-miR-6512-3p, hsa-miR-5089-5p, hsa-miR-2392, hsa-miR-4279, hsa-miR-4443,
hsa-miR-196a-3p, hsa-miR-6831-5p, hsa-miR-122-5p, hsa-miR-6727-3p, hsa-miR-4693-5p, hsa-miR-6856-5p, hsa-miR-582-5p, hsa-miR-892c-3p, hsa-miR-3144-5p, hsa-miR-365b-5p, hsa-miR-6515-5p, hsa-miR-939-3p, hsa-miR-6504-3p, hsa-miR-377-5p, hsa-miR-181b-5p, hsa-miR-3926, hsa-miR-6884-5p, hsa-miR-423-3p, hsa-miR-3122, hsa-miR-4478, hsa-miR-6513-5p, hsa-miR-4704-3p, hsa-miR-6825-5p, hsa-let-7d-5p, hsa-miR-3689c,
hsa-let-7b-5p, hsa-miR-1976, hsa-miR-218-5p, hsa-miR-5189-5p, hsa-miR-3689a-3p, hsa-miR-3927-3p, hsa-miR-3187-5p, hsa-miR-1273h-5p, hsa-miR-4735-3p, hsa-miR-101-3p, hsa-miR-24-3p, hsa-miR-6506-5p, hsa-miR-5571-5p, hsa-miR-7106-5p, hsa-miR-6799-5p, hsa-miR-18a-5p, hsa-miR-4736, hsa-miR-149-3p, hsa-miR-513c-3p, hsa-miR-6810-5p, hsa-miR-6894-5p, hsa-miR-1972, hsa-miR-7151-3p, hsa-miR-4534, hsa-miR-339-5p,
hsa-miR-4728-5p, hsa-miR-30c-2-3p, hsa-miR-548c-3p, hsa-miR-154-5p, hsa-miR-612, hsa-miR-18b-5p, hsa-miR-30a-3p, hsa-miR-6883-5p, hsa-miR-3617-5p, hsa-miR-3190-5p, hsa-miR-4451, hsa-miR-383-5p, hsa-miR-548s, hsa-miR-3929, hsa-miR-4476, hsa-miR-6501-3p, hsa-miR-6747-3p, hsa-miR-6808-5p, hsa-miR-766-3p, hsa-miR-26b-5p, hsa-miR-887-5p, hsa-miR-4655-5p, hsa-miR-7160-5p, hsa-miR-3667-5p, hsa-miR-6780a-5p,
hsa-let-7g-5p, hsa-miR-4649-3p, hsa-miR-374b-5p, hsa-miR-4793-3p, hsa-miR-4769-5p, hsa-miR-16-5p, hsa-miR-4725-5p, hsa-miR-5699-3p, hsa-miR-1537-3p, hsa-miR-1285-3p, hsa-miR-4650-5p, hsa-miR-6860, hsa-miR-5694, hsa-miR-181c-5p, hsa-miR-6777-5p, hsa-miR-6500-3p, hsa-miR-8082, hsa-miR-3614-5p, hsa-miR-6779-5p, hsa-miR-3606-3p, hsa-miR-4696, hsa-miR-4500, hsa-miR-181d-5p, hsa-miR-485-5p, hsa-let-7a-5p,
hsa-miR-550a-3p, hsa-miR-6893-5p, hsa-miR-30c-1-3p, hsa-miR-6505-5p, hsa-miR-6720-5p, hsa-miR-6889-5p, hsa-miR-1827, hsa-miR-30e-3p, hsa-miR-636, hsa-miR-10a-5p, hsa-let-7f-5p, hsa-miR-6814-5p, hsa-miR-7-5p, hsa-let-7c-5p, hsa-miR-4421, hsa-miR-6758-5p, hsa-miR-940, hsa-miR-485-3p, hsa-miR-7154-3p, hsa-miR-451b, hsa-miR-200c-5p, hsa-miR-155-5p, hsa-let-7i-5p
